Gene list: CORL105
Species: Homo sapiens
Database: Harmonizome dataset CCLE Cell Line Gene CNV Profiles
Set type: cell line
Association: gene-cell line associations by copy number variation of gene across cell lines
Measurement: copy number variation by microarray

High copy number (62):
- SAXO4 (stabilizer of axonemal microtubules 4)
- MIR4488 (microRNA 4488)
- SDHAF2 (succinate dehydrogenase complex assembly factor 2)
- LRRC10B (leucine rich repeat containing 10B)
- SYT7 (synaptotagmin 7)
- ARRDC2 (arrestin domain containing 2)
- IL12RB1 (interleukin 12 receptor subunit beta 1)
- RPLP0P2 (ribosomal protein lateral stalk subunit P0 pseudogene 2)
- FADS3 (fatty acid desaturase 3)
- FADS2 (fatty acid desaturase 2)
- FTH1 (ferritin heavy chain 1)
- MIR1908 (microRNA 1908)
- BEST1 (bestrophin 1)
- DAGLA (diacylglycerol lipase alpha)
- RAB3IL1 (RAB3A interacting protein like 1)
- FEN1 (flap structure-specific endonuclease 1)
- TMEM258 (transmembrane protein 258)
- MYRF-AS1 (MYRF antisense RNA 1)
- MIR611 (microRNA 611)
- FADS1 (fatty acid desaturase 1)
- MYRF (myelin regulatory factor)
- LOC727924
- OR4F6 (olfactory receptor family 4 subfamily F member 6)
- OR4F15 (olfactory receptor family 4 subfamily F member 15)
- REREP3 (arginine-glutamic acid dipeptide repeats pseudogene 3)
- FBN2 (fibrillin 2)
- PLPPR5 (phospholipid phosphatase related 5)
- SNX7 (sorting nexin 7)
- MIR2682 (microRNA 2682)
- MIR137 (microRNA 137)
- MIR137HG (MIR137 host gene)
- LOC729987
- LOC100129620
- PTBP2 (polypyrimidine tract binding protein 2)
- DPYD-AS1 (DPYD antisense RNA 1)
- HEATR4 (HEAT repeat containing 4)
- AMY2A (amylase alpha 2A)
- DPYD (dihydropyrimidine dehydrogenase)
- TMEM253 (transmembrane protein 253)
- ZNF219 (zinc finger protein 219)
- ARHGEF40 (Rho guanine nucleotide exchange factor 40)
- RNASE8 (ribonuclease A family member 8)
- RNASE7 (ribonuclease A family member 7)
- NDRG2 (NDRG family member 2)
- TPPP2 (tubulin polymerization promoting protein family member 2)
- RNASE13 (ribonuclease A family member 13 (inactive))
- NDUFA9 (NADH:ubiquinone oxidoreductase subunit A9)
- DYRK4 (dual specificity tyrosine phosphorylation regulated kinase 4)
- AKAP3 (A-kinase anchoring protein 3)
- CHEK2P2 (CHEK2 pseudogene 2)
- VAMP1 (vesicle associated membrane protein 1)
- FGF2 (fibroblast growth factor 2)
- CD27-AS1 (CD27 antisense RNA 1)
- CD27 (CD27 molecule)
- TAPBPL (TAP binding protein like)
- FERRY3 (FERRY endosomal RAB5 effector complex subunit 3)
- KCNA6 (potassium voltage-gated channel subfamily A member 6)
- RAD51AP1 (RAD51 associated protein 1)
- GALNT8 (polypeptide N-acetylgalactosaminyltransferase 8)
- FGF6 (fibroblast growth factor 6)
- TNFRSF1A (TNF receptor superfamily member 1A)
- PLEKHG6 (pleckstrin homology and RhoGEF domain containing G6)

Low copy number (1124):
GCNA, TMTC2, CXCR3, LARGE-AS1, GBP3, RRP7BP, SERHL2, SORCS2, TRABD2B, TBC1D1, LARGE1, RAB6C-AS1, NT5M, CNPY2, IL23A, PAN2, APOF, STAT2, MIP, SPRYD4, PA2G4, ZC3H10, GLS2, RPL41, ESYT1,
NACA, PRIM1, PTGES3, ATP5F1B, BAZ2A, SNORD59B, SNORD59A, RBMS2, TAC3, METTL1, AVIL, EEF1AKMT3, TSFM, DTX3, B4GALNT1, ARHGEF25, SLC26A10P, AGAP2, TSPAN31, MARCHF9, AGAP2-AS1, CDK4, RAB5B, PMEL, CDK2,
SUOX, DGKA, PYM1, DNAJC14, TMEM198B, MMP19, ORMDL2, OR6C75, SARNP, OR6C65, GDF11, CD63, OR6C76, OR6C2, RDH5, OR2AP1, ITGA7, BLOC1S1, BLOC1S1-RDH5, TMT1B, OR6C70, OR6C68, OR6C4, RPS26, IKZF4,
ERBB3, COQ10A, CS, NABP2, MYL6, MYL6B, SLC39A5, RNF41, TIMELESS, OR9K2, OR6C3, XYLB, HSD17B6, ZBTB39, ACKR5, MYO1A, NAB2, NEMP1, STAT6, SHMT2, COXFA4L2, MIR1228, R3HDM2, STAC3, ARHGAP9,
LRP1, NXPH4, INHBE, INHBC, MIR26A2, DCTN2, MBD6, DDIT3, MARS1, PIP4K2C, TMEM44-AS1, ANKRD52, SMARCC2, OR6C74, OR6C6, OR10A7, PEMT, LOC100506844, ATP23, REXO6P, RDH16, SDR9C7, OS9, CALCOCO1, MIR196A2,
HOXC13-AS, HOTAIR, HOXC11, HOXC10, HOXC13, HOXC12, NPFF, TARBP2, AMHR2, PRR13, MAP3K12, PCBP2, SP7, SLC61A1, ITGB7, CSAD, ZNF740, RARG, IGFBP6, CSRNP2, AMIGO2, MIR4698, PCED1B-AS1, PCED1B, TMEM44,
LOC100240734, LINC02381, MIR3198-2, NFE2, COPZ1, MIR148B, ITGA5, ZNF385A, GPR84, GTSF1, ZNF438, TAMALIN, ATG101, ACVR1B, KRT7, LINC00592, KRT81, SNORA49, LOC100130238, EP400P1, DDX51, GALNT9, NOC4L, PTPRG, CTDSP2,
TEX13A, AADACL2, GLI1, CYP27B1, AAAS, MYG1, PFDN5, ESPL1, KCNH3, MCRS1, FAM186B, TUBA1C, RHEBL1, TUBA1A, PRPH, TMPRSS12, SPATS2, DNAJC22, LOC100335030, TROAP, C1QL4, KIF5A, RND1, PRKAG1, KMT2D,
WNT10B, DDX23, CACNB3, DDN, MIR4701, ADCY6, SPMIP11, CCNT1, SNORA2B, ATF7, LOC100652999, ATP5MC2, HOXC9, HOXC8, HOXC6, HNRNPA1, CBX5, SP1, KRT6B, KRT6C, KRT6A, KRT5, KRT3, KRT1, KRT2,
KRT74, KRT73, KRT72, LETMD1, KRT76, HIGD1C, TMT1A, KRT82, KRT71, LOC283335, TGFBR2, ZNF140, ZNF84, FIGNL2, ANKRD33, LOC100240735, MIR615, SMUG1, HOXC5, HOXC4, RAN, MUCL1, GLYCAM1, DCD, LACRT,
NCKAP1L, PPP1R1A, PDE1B, OR6C1, TESPA1, NEUROD4, KLHL31, NR4A1, KRT80, LINC02874, KRT86, LRCOL1, RPAP3, DDX11L2, PRODH, FKBP11, ARF3, LMBR1L, TUBA1B, DHH, SMARCD1, ASIC1, LOC283332, AQP6, AQP5,
AQP2, FMNL3, MIR1293, GPD1, LIMA1, RACGAP1, BCDIN3D-AS1, CERS5, COX14, BCDIN3D, PRPF40B, FAM186A, TMBIM6, WNT1, SNORA2C, KANSL2, SNORA2A, MIR1291, SFSWAP, MMP17, EP400, PUS1, SOAT2, SLC4A8, DAZAP2,
SLC11A2, KRT79, KRT78, KRT18, BIN2, POU6F1, TFCP2, KRT77, CELA1, HDAC9, OR10P1, LRRC1, SCN8A, FLJ12825, STX2, P2RX2, FBRSL1, ENDOU, FZD10, FZD10-AS1, H1-7, LALBA, OR8S1, ANP32D, LYLDT1,
ZNF641, LINC01257, FAM138B, ASB8, PFKM, CCDC184, OR10AD1, SENP1, COL2A1, TMEM106C, DRC2, ZNF10, NCKAP5L, ULK1, SMAGP, KRT4, EIF4B, PIWIL1, GALNT6, ZNF26, ACVRL1, LOC100190940, SLC48A1, TCTN2, FAIM2,
SLC38A2, NALCN-AS1, WASH2P, ZNF605, HDAC7, RAPGEF3, RIMKLA, SMOC2, ZMYND12, PPCS, ZNF268, LARP4, KMT5A, RILPL2, TMED2, DDX55, RILPL1, MIR3908, SNRNP35, SLC15A3, CCDC86, PTGDR2, TMEM109, TMEM132A, PRPF19,
MS4A10, ZP1, MS4A8, MS4A15, MS4A13, MS4A6E, MS4A7, MS4A5, KRT84, GRIP1, PPIH, NF2, PGAM5, RPA4, CDK2AP1, MTRFR, DIP2B, EIF2B1, ATP6V0A2, ATF1, MIR4304, ARL6IP4, OGFOD2, KRT8, LINC00301,
KRT83, MS4A14, MS4A12, SLC38A4, YBX1, LOC100129924, C1orf50, P3H1, CLDN19, SVBP, ERMAP, POP1, CD5, CDC20, MED8, MPL, ELOVL1, HYI, SLC15A4, ERICH5, ATP6V1A, VDR, MPHOSPH9, LOC100507091, PITPNM2,
CCDC30, DMAP1, CLIP1, CLIP1-AS1, HCAR3, HCAR1, DENR, CCDC62, HIP1R, CD6, MS4A6A, OOSP2, MS4A3, TIE1, CFAP57, TMEM125, EBNA1BP2, CFAP144, C1orf210, CCDC24, SLC6A9, ALG10, ZNF691, LINC00938, RPL30,
SNORA72, RIDA, TNS2, MRPL16, SYT10, MTDH, TMCO2, RLF, CAP1, SZT2, GUCA2B, GTF2H3, TMEM53, KIF2C, UROD, SBNO1, ARTN, MIR4661, ABCB9, PIP4P2, VPS37B, MIR5584, ZCCHC8, HCAR2, RSRC2,
B4GALT2, STK10, TWF1, MS4A4A, MS4A2, H3-5, ANKLE2, ATP6V0B, MFSD2A, HECTD3, MIR3612, KCNS2, SNORD46, SNORD55, SNORD38B, SNORD38A, RPS8, CBLIF, OR10V1, VPS37C, TSPYL5, MTERF3, LAPTM4B, PPT1, ZMPSTE24,
COL9A2, LINC01144, HPDL, MUTYH, TOE1, AKR1A1, MMACHC, PRDX1, CCDC163, LRRC69, MIR3162, OR4D11, OSBP, OR4D9, OR5AN1, RBM12B-AS1, RBM12B, TMEM70, ELOC, TMEM67, SLC26A7, GUCA2A, KDM4A-AS1, KDM4A, PARD3,
OR5A1, OR5A2, GOLGA3, CHFR, BEST4, DYNLT4, BTBD19, PLK3, EIF2B3, FLJ39080, MIR2052, PRG2, PRG3, DPH2, EDN2, PXMP2, CITED4, CALB1, NECAB1, OTUD6B, SLFNL1, CTPS1, SLFNL1-AS1, SCMH1, SLC2A1-DT,
CCDC92, ZFP69B, ZNF684, RIPK2, KLF17, MPEG1, DTX4, FAM111A, KNTC1, SCAF11, IRAK4, PUS7L, RESF1, FSBP, TCN1, YAF2, SLC38A1, ZCRB1, ARMH1, LCE1E, BMP8A, SNORA55, HEYL, MYCL, TRIT1,
STAU2-AS1, NDUFS5, NIPAL2, OR10V2P, NASP, CCDC17, UQCRB, LCE1D, RPS15AP10, RPL7, TMEM69, RDH10, LOC100130301, GPBP1L1, SLC2A1, CIBAR1, KLHL27, GEM, PATL1, UBE2W, OR4D10, LY96, PDP1, MIR378D2, LOC100500773,
CFAP418, PLEKHF2, MIR5188, UBC, DHX37, KNCN, MKNK1-AS1, MIR5681A, MIR5681B, SLC43A1, TIMM10, SLC43A3, RFLNA, C8orf88, LRRK2, EXO5, ST3GAL3, TMEM64, DECR1, NBN, OSR2, MIR30C1, MIR30E, NFYC-AS1, DNAH10,
ZNF664, KCNQ4, SMAP2, FAM111B, IPO13, GLYATL1, MACF1, GDAP1, NSUN4, FAAH, UQCRH, TSPAN1, LRRC41, LURAP1, POMGNT1, PABPC4, PPIE, MATN2, STX3, ZBTB10, RSPO1, DNALI1, GNL2, EPHA10, AIRIM,
CDCA8, OSGIN2, MIR5581, SNIP1, MEAF6, LINC02906, FOXJ3, RMDN1, HEY1, ATP6V0D2, CPNE3, NDUFAF6, TP53INP1, INTS8, CCNE2, YARS2, ALG10B, E2F5, RBIS, YRDC, C1orf122, MANEAL, MTF1, ARID2, PI15,
LINC00943, ABCD2, AACS, DCAF4L2, PTCH2, REDIC1, LINC00939, BTBD18, SELENOH, ATPAF1, MKNK1, MOB3C, TEX38, EFCAB14-AS1, TMX2, TERF1, FLJ13224, SINHCAF, UBE2L6, CLP1, MIR130A, SMTNL1, SERPING1, YPEL4, RTN4RL2,
RIMS3, DBX2, FABP5, PMP2, FABP12, FABP4, FABP9, RHBDL2, NT5C1A, DENND5B-AS1, DMBX1, GXYLT1, PPIEL, PSKH2, RAD54L, DDX11, CA1, CA3, CA2, ZFP69, CA13, MIR548AO, PTDSS1, MED19, ZDHHC5,
FLJ46284, TRIQK, LOC100128554, SKINT1L, ZFHX4-AS1, STMN2, MIR5708, WWP1, OR4D6, LOC100288748, ESRP1, CYP4Z2P, CYP4B1, CYP4A11, DPY19L4, LINC01298, MIR3150B, MIR3150A, TAL1, PDZK1IP1, CYP4Z1, DLGAP3, FOXE3, FOXD2-AS1, FOXD2,
CMPK1, PKP2, HNF4G, PTPRF, INPP5B, SF3A3, FHL3, UTP11, POU3F1, KIF21A, KRT75, DLEU2L, AJAP1, CTNND1, SDC2, GRAMD1C, LRRCC1, L1TD1, NFYC, RACGAP1P1, SLC10A5, ZFAND1, IMPA1, ZMYM1, AMN1,
APOBEC3B, ETFBKMT, ZC3H12A, PPHLN1, BMP8B, DENND5B, GLYATL2, MYCBP, GJA9-MYCBP, RRAGC, GJA9, GLYAT, TM2D1, DNM1L, ZMYM6, RAD54B, TESK2, ALG6, FOXD3, PEX2, USP1, MS4A1, ZSWIM5, CIBAR1-DT, CDH17,
MRPS28, PRICKLE1, MAST2, EFCAB14, SFPQ, CYP4A22, LINC00853, LINC01343, MIR3659, LINC00944, LOC440117, HPCAL4, IL7, TMX2-CTNND1, SBSPON, GJB3, GJA4, GJB5, GJB4, CPQ, OXCT2, PKIA, ZC2HC1A, COL8A2, ADPRS,
SNX16, MIR4711, CHMP4C, PLEKHA8P1, MIR4794, C1orf216, CLSPN, NCDN, KRT85, LITATS1, CYP2J2, SMIM12, MSC, ZNF704, TMEM35B, LOC653160, ITGB3BP, FGD4, ANGPTL3, ATG4C, PRKAA2, TPD52, CNGB3, MAP7D1, TACSTD2,
LINC00507, CSF3R, MRPS15, OSCP1, SCARB1, TRPA1, LOC392232, AGO1, OR6Q1, OR9I1, OR10W1, OR9Q2, TEKT2, ERI3, CNTF, ZFP91, ZFP91-CNTF, RNF220, REXO1L1P, EVA1B, STK40, MNMIP1, TFAP2E, OR10Q1, PSMB2,
RPE65, DEPDC1, NCOR2, MIR4255, SERBP1, GDF6, IL12RB2, LOC100132891, CNTN1, LOC283194, SLC5A9, EFCAB7, C8B, TRAPPC3, LOC100507634, TMEM61, MIR4426, MIR4422, PGM1, FBXW4P1, CRISPLD1, MIR1262, ADAMTS20, MIR3671, MIR101-1,
LINC00534, HOOK1, C1orf87, PLPP3, ANKRD13C-DT, ZMYM4, CTH, ORC1, PRPF38A, CC2D1B, BTF3L4, KTI12, ZFYVE9, OR5B2, OR5B12, OR5B21, LPXN, MYSM1, NELL2, JPH1, THRAP3, AGO3, OR1S1, OR1S2, INSL5,
MIR3117, CHCHD10, C22orf15, MMP11, VPREB3, ZNF70, IL23R, DRICH1, TRAM1, COA7, JUN, TUT4, GPX7, SHISAL2A, STAU2, ZFHX4, DMRTA2, SLC2A11, MIF, MIF-AS1, DOCK7, FYB2, LINC00466, BSND, FAM151A,
CES5AP1, ZDHHC8BP, GADD45A, DIRAS3, JUN-DT, CPNE8, OR5B17, OR5B3, APOBEC3A_B, AGO4, OR9Q1, MIR761, SRSF11, KIAA0319L, TXNDC12, RAB3B, MAGOH, CZIB, CPT2, ECHDC2, FAAHP1, ANKRD13C, ZYG11A, LINC02393, LSM10,
DNAI4, DYNLT5, RGL4, C1orf141, PRDM14, PIK3R3, TTC4, PHC2, ZNF362, MIR3605, ZSCAN20, C8A, SLC7A13, MIR186, MROH7, ZRANB2, USP24, CYP4X1, LOC286190, LACTB2, ZRANB2-DT, DERL3, RNF11, RSPH14, GNAZ,
GNG12, PIN1P1, AK4, LINC00293, LOC100287846, LRRC40, PODN, POLE, LOC100507564, TTC39A, STK3, UBE2U, SLC35D1, MIER1, SGIP1, GUSBP11, LOC286189, GRIK3, HMGB4, IGLL1, ZYG11B, MROH7-TTC4, MIR5095, STIL, ZRANB2-AS1,
DIO1, YIPF1, IFT25, TTC22, TMEM59, CYB5R5, MRPL37, MIR4781, LDLRAD1, TCEANC2, LRRC42, DMRTB1, SLC25A3P1, SLCO5A1, MMP16, SULF1, ZNF664-RFLNA, RAVER2, OSBPL9, TRIM62, AZIN2, AK2, ANO6, TMEM117, HPCA,
TMEM54, AKIRIN1, CSMD2-AS1, SNHG6, SNORD87, LOC392196, ZNF705D, SOX17, RPS20, SNORD54, NME7, MOS, NDC1, NCOA2, SBF1P1, ZBTB8B, HSD52, TCEA1, OMA1, LINC01289, CACHD1, NRDC, COPS5, CHCHD7, SDR16C5,
FNDC5, RNF19B, S100PBP, EPS15, C8orf44, VCPIP1, MRPL15, LYPLA1, RUNX1T1, RP1, ELAVL4, NPBWR1, ALKAL1, TCF24, PPP1R42, TMEM68, TGS1, PCSK9, PLAG1, CDCP2, PARS2, ZBTB8A, CSPP1, LRP8, FAM229A,
TSSK3, BSDC1, CYP7A1, LINC00968, MYBL1, RRS1-DT, VXN, TRIM55, LINC00967, CRH, GUCD1, SNRPD3, BPNT2, BEND5, GGH, TTPA, YTHDF3, CLDN5, LINC00895, YARS1, PTTG3P, GP1BB, SEPTIN5, SEPT5-GP1BB
